# ONECUT2 (one cut homeobox 2)

Organism: Homo sapiens
Source: ChEA3 tissue library, osteoblast
Content: genes co-expressed with the factor in samples of this tissue

Co-expressed genes (300):
ZNF280B CBX2 CNTN1 NALF2 SRSF1 BRI3BP MAPKAP1 TMEM108 LZTS1 TSN UCHL5 CNTFR WDHD1 LRRC3 CCDC88C ZNF730 MYB SPTBN2 FCGR2C RP11-343C2.9 BMS1 FIGNL1 KIF21B MAP7D2 WSCD1
DES CTD-2116N17.1 KPNB1 KCNMB4 CRACD PLEKHG4B NUCLEOLIN VANGL2 GTF2H3 IKZF1 SMARCC1 LCT EIF1AX FXYD6 GALNT8 SASS6 RP11-381E24.1 SOX11 MEX3A NPY ATAD5 B3GNT5 MYCL CENPVL1 RP11-141O19.1
SMC3 LRCH1 LAPTM4B MMS22L DDIAS MPO SDK2 CCNE2 VASH2 PODXL2 LRRC8B FABP5 PPAT PDSS1 FCER1G GSTCD SERBP1 SEPHS1 HAUS2 NRK DENR SUZ12 SMC1A GNG2 PLPP4
RMI1 PACSIN2 COL23A1 RBM8A CHST6 PIK3R3 BAZ1B EZH2 MCM10 SNAP91 FOXD1 FBXO45 MARCKSL1 PRKCB KCNN3 CCNJL ENTREP2 USP1 ARHGEF26 EPHA8 KCNA2 BRCA1 MCM8 BLM FCER1A
ENOPH1 KNOP1 HEY1 TRAC UHRF1 C4orf46 NAP1L4 DDX21 CHEK1 XRCC2 NUP43 SLC35F1 CFL1 CHRNA4 PRDM13 GDAP1 NUP58 BNC1 SERPINB13 C19orf33 SAMSN1 HDAC2 CEP128 ARK2C CBLN1
NNAT DCLRE1B ZNF367 NOTUM SLC45A3 GRB2 CHD7 CCT6A NME1-NME2 RFC1 E2F2 PHAX FEV BRIP1 MMP8 MLLT11 NHSL3 LRRC40 PARP1 MCM4 CBX5 CCNE1 JPH1 ZNF724 SLAIN1
STK26 FZD9 DYNLL2 CORO1A GPRIN1 PLK4 SPDL1 ERI2 CDK2AP1 PLEKHO1 RBL1 KREMEN2 IL10RA ATAD2 FAXC CYRIB TMEM150C EI24 UTP15 CKLF-CMTM1 TRA2B EDA RBBP8 SUPT16H RP11-408P14.1
HMX1 DNAJC9 CABP7 PDCD11 POLQ ZNF738 PPP2R2C PAK1 MYF6 CDC7 SLC35B1 CCDC15 PDXP GNAS NMUR2 PITHD1 LMNB1 TOMM40 PARD6G RNASE6 RP5-862P8.2 SLC44A5 EXO1 CDK5R1 NCS1
CSTF2 SLBP CBX1 HAUS6 TOMM20 KCNJ12 EPHB2 CSTF2T CDH4 AGGF1P1 CLSPN RCAN3 NAA15 TAX1BP3 RP11-451G4.2 STPG1 EIF2S1 NEDD1 RAD18 AMD1 SNURF MSH6 EIF4E ETS1 POLR1G
DONSON SHANK3 DTL NOS2 PAICS FSAF1 GRIP1 SMARCA4 COL6A5 MMP9 SMS CBX3 TRIM24 TPM3 PIGW FAM111B GTPBP4 NIFK BCL7A TUBB3 KCNG1 CECR2 CTC-429P9.4 DCK NPY1R
BRCA2 FAM222A MYO3A GALNT14 SMPX SMC2 BSN AUNIP FABP5P7 DOK2 POLR3F RPS2P5 ABCC8 HJV MPZL3 CYCS NPBWR1 KLHL40 RADX SET MTF2 TTF1 PPFIA3 DLL3 POU3F2
ZNF711 RPL17-C18orf32 NRAP AGPAT5 TFDP1 CNOT9 TCF3 SLC8A3 TRMT6 KHDRBS1 CTC-575D19.1 TMEM163 CYP4F22 GABRQ GATM FRMPD3 ITGAM CAMK2A FOLR2 BMP7 NUS1P2 HLA-DQA2 SYNCRIP DNMT1 RNPS1
